Organism: Homo sapiens
Source: GTRD 20.06 (part 5 of 9)
Method: at least one ChIP-seq meta-cluster of the factor in the promoter, -1000 to +100 bp from the transcription start site

Bound genes, continued:
SMAD6, AC012150.2, ENSG00000254450, PKP2, CNKSR3, IL1R2, LOC101928965, ZNF691, LINC00954, PCDH7, NXNL2, AL359397.1, ENSG00000269069, ZNF252P-AS1, EVI5, ENSG00000265028, CDCP2, CLDN23, ADSS2, ZSCAN5A-AS1, ENSG00000224318, SYNE3-AS1, THNSL1, MYLIP, RPS2,
PKP3, TEAD3, CCDC6, CEBPB-AS1, GEMIN4, KCND3-AS1, ENSG00000237920, CTNNB1, MLH1, RNU6-1160P, DCUN1D1, AC112220.2, SLC35A1, PPP2R5C, AC005592.1, AC093915.1, SH3BGRL, CHP1, NUTM2A-AS1, MTIF2, ZNF26, UBE2N, NLRP2, ENSG00000277653, ENSG00000267852,
SFTPA2, TUFT1, FGF22, NCOA2, SHC1, UNK, C5orf22, AC079447.1, ENSG00000248015, WNK1, FLVCR1-DT, MROH6, SNORA16A, LINC00355, MIR3195, SPPL2B, AL355472.3, ENSG00000226478, ENSG00000141979, TMEM161B, C11orf65, RRN3, ABR, PTK6, FOCAD-AS1,
ANAPC1, PCLO, UNC93A, SF3B5, RTF1, PUS3, RBM17, ENSG00000259863, XKR5, RN7SL346P, ENSG00000267475, CPD, ENSG00000254554, AC254629.1, BAIAP2L1, DNAJA2, IL9R, ANTXR1, ENSG00000260350, LINC01852, FRG1HP, FOLH1, PAPOLA, RNA5SP180, UXT,
USB1, LINC02845, ENSG00000263627, P2RX1, SNX24, RNU6-813P, SLC5A6, AJ011931.1, BAHD1, NOL11, GGCTP1, CABP1, ENSG00000280229, SNRPC, ADNP-AS1, CPZ, ENSG00000260342, NAMPT, ZNF468, MAP7D2, TTC31, STK32C, ZNF341, KRTAP5-AS1, AC026620.1,
AC106871.1, KLKP1, SLC30A1, LINC00639, ENSG00000223508, NECTIN4, OXCT2, VAPA, RCL1, ENSG00000279992, TNFRSF19, AKR1E2, ENSG00000256379, ZNF398, ENSG00000280893, SEC11A, HEBP1, ANKRD29, HAVCR2, LBH, ENSG00000227097, TBX2, B3GNT4, HAND1, PSME2P3,
IST1, SH2D4B, LOC105375743, ENSG00000259279, ENSG00000263958, AC092687.2, RPL7A, AL353622.2, RAB43, FASTKD5, TRG-AS1, PTGER4, YJU2, DUSP1, SPAAR, SORBS1, MIR5691, LOC124902108, FOXK2, MACROH2A1, CRPPA-AS1, CDC42EP4, DAP-DT, SIX6, SGTA,
ENSG00000226900, ENSG00000237879, RN7SL75P, RBBP8P2, ZBED4, EFCAB13, CCDC92, DHRS1, LRBA, AL360268.2, AC010198.1, AL008726.1, ABAT, ENSG00000267740, RASSF6, SYN2, SSR3, UBALD1, SAMD11, ENSG00000267340, RPL23AP65, STRADB, TYW3, AC006116.9, ERP44,
LOC124904546, EEF2K, FAM221B, CCT8, LOC107986277, ENSG00000268784, PTPN9, ENSG00000245385, MSH2, NCLN, SEC31A, SCYL2P1, FBLL1, MYOF, AC010325.2, ENSG00000270405, NR2E3, SNORA48, TDRD7, SLC16A11, CDKN2AIP, COMTD1, ANAPC13, PTGES2, SIGLEC10,
DNAJA3, MEIS3, LINC00881, INSIG1, RNU6-1095P, SERINC1, ZNF143-AS1, PPCS, ENSG00000283430, ICAM4, UPF3B, ZNF843, TRIP12, AC109464.2, LOC107984010, PSMD11, LOC124902280, MIR4273, MATN3, LINC01124, AC083843.2, RASSF8-AS1, AC008115.2, ENSG00000261092, ENSG00000258666,
ENSG00000259675, ADAR, NCAPD2, PRDM10, AC005828.3, ENSG00000230138, MKNK2, TRAM2, TSTD1, HGFAC, IGHJ2, ENSG00000227790, LLGL2, LOC101929566, ETF1, ARRB1, FXYD6, STARD7, KCTD16, LINC00466, AC145285.6, KIAA1586, SKI, RALB, PRAF2,
LMNA, ENSG00000235944, LRRIQ1, LINC02909, WASH3P, NAPG, ENSG00000273249, ALG6, ENSG00000237276, WDR74, BCL6, AC012358.3, RNF152, C17orf100, PTGES3L-AARSD1, FMR1-AS1, RF02164, KANSL1L, ENSG00000255339, SDHAF2, TMEM210, ENSG00000159216, BCAT2, MRPS23, ENSG00000258674,
ENSG00000246889, HCP5, ENSG00000266473, ENSG00000260007, TGFBR3, PKHD1L1, ENSG00000249669, AEBP1, ENSG00000230122, TUBB2B, ADIRF, PPP1R3E, TSPY26P, EPC1-AS1, SBF1, DNAJC1, ISG15, PLSCR1, RNA5SP240, AL732314.6, APOA1, MYOZ3, TEX14, MIR184, ENSG00000283201,
KCNK6, COL6A4P1, MRPL19, MIEN1, LINC01970, MITD1, FASTKD3, ENSG00000169084, ARL10, YTHDC1, ACTR3B, CAMKK1, APTR, AIG1, RGP1, MIR365BHG, MARCHF4, FAF2, ALG1L2, KLHL9, AC093766.1, TLX2, KCNC1, KRT18P55, AC022007.1,
ZMYM3, DHTKD1, AL109933.1, ZC3H13, SPRED1, ALDOC, ENSG00000234323, CHAF1B, MCUR1, SLC38A12, RAB11FIP1, MRPL10, ENSG00000272068, SLC17A3, KLC3, DMAC2, CD99P1, CPNE3, ARGLU1, AF111167.1, AC104985.2, VSTM2L, PDIA5, RNF212, AL137026.1,
CLDN14-AS1, NR5A2, SOCS4, ENSG00000253445, ETNK1, AGO1, NKAIN1, AL596244.1, GUSB, CDH7, ADAM8, EPB41L4A, RPS6KB1, RIBC1, NEK1, AL024474.2, NUP188, MIR219A2HG, ACSL6-AS1, MAP3K21, PCDHGB1, ENSG00000196951, ENSG00000164393, ZNF691-DT, ENSG00000229758,
HS3ST3B1, ENSG00000248227, H2BC21, ENSG00000253269, CYRIA, BIK, ENSG00000198948, CXCR4, ENSG00000279693, CCDC85C, OCIAD1, HPS4, BTBD19, PGLYRP2, AC027243.2, CFAP144, BTNL9, AC004706.1, ZNF850, PDE7B-AS1, TNFAIP6, HSD17B6, SLC8B1, AL132712.1, UQCC2,
NEUID, AMBP, AC011257.1, CDK6-AS1, WDR86, TENM4, PFKP, LINC00892, AQP1, PAX2, PTK2, NME3, MIR5087, ENSG00000196605, BAIAP2-DT, METTL18, Z97653.1, PPIL2, DPY19L3, LINC01619, LLPH, TRAP1, TMEM200C, DCAF8-DT, ITCH,
RTKN, ST8SIA5, RFX3, ADPRHL1, MT1E, ENSG00000267002, PIGO-AS1, OR5BC1P, ENSG00000256646, DNAJC25-GNG10, ENSG00000259712, FAM174B, SEPTIN7P6, ENSG00000249740, KCNK1, CNKSR2, SPATA24, DOK3, AC009133.2, ENSG00000231770, IFT20, KANK3, ABHD12, ENSG00000251301, PARP8,
DNAAF5, RPLP0P10, SENP2, AC109322.1, LINC00189, ENSG00000253535, TAF1C, MEIS2, PABPC1L, IGHV7-56, MYADM, OLIG1, CERS3, EVC2, MNT, EPHA6, ENSG00000259459, MAP3K15, AL596247.1, CENPP, ENSG00000228404, ENSG00000279908, KBTBD2, SMDT1, ITGB2,
B9D1, ENSG00000250330, NHSL2, ENSG00000272734, RPS6KB2, BAIAP2, LCMT1, ALKBH1, TRBJ2-1, RPL17, C9orf78, CDK17, CFAP69, RNU7-70P, PRKRA, HIF1A, LOC124900372, ENSG00000247199, SMG5, TADA3, EDN1, TTC9-DT, ENSG00000266824, RALGAPA2, ENSG00000260669,
CENPT, SLFN11, ASIC2, ENSG00000250771, YAF2, MAST2, AL512274.1, PEX2, TRBV12-4, SMAD1-AS2, RDUR, DPAGT1, SNORD58A, ENSG00000174840, KRT8P46, ENSG00000260249, ART4, FPR1, C1orf220, AC009065.1, NCAPG, SYTL3, GSN, FMN1, FAM86JP,
YTHDF1, SLCO2A1, CCNO, AUH, RNA5SP55, ATP8B1-AS1, NKAPD1, ENSG00000279137, AL133410.1, HNF1A-AS1, BARHL2, SNORD52, AL591030.1, ENSG00000232065, FHIP1B, NINL, IGHD1-1, EPGN, ALG11, DSG1-AS1, AC025048.1, NR1D1, CWF19L2, RAB11FIP4, AC011498.2,
ENSG00000238287, CCDC40, ENSG00000228782, CTDSP2, RNU4-1, AL117335.1, RNA5SP113, SLC22A23, RNU6-797P, DMTN, MEA1, MYL6, RPL26P22, DEF8, ENSG00000165121, ARAP2, KLHL14, NELFCD, EBNA1BP2, AC008764.6, GRM5, ENSG00000233656, MIR5695, BEND7, PPP2R5D,
IGHVII-51-2, ALK, CLK4, UCKL1-AS1, OXA1L-DT, MDH2, ENSG00000231004, ZNF800, HABP4, ENSG00000223797, AP000474.1, MAP4K4, EMC3, CAMK2D, SDHC, ID2-AS1, ENSG00000254887, LINC01931, PRG4, MXD3, ZNF84, FICD, DOCK10, AC139792.1, ENSG00000267001,
CA13, ENSG00000255679, ODAD3, SQLE-DT, RNF111, LOC107984948, DIMT1, ENSG00000279394, CCDC43, ARHGAP12, ENSG00000237436, AL132857.1, TEDC2-AS1, TIRAP, AC104662.2, LINC01270, PALM2, C4orf33, ENSG00000247844, LOC105372738, CHST12, UBE2L5, NACC2, AC068790.6, RN7SKP241,
TMEM92, BFAR, ENSG00000227803, GNA15, SPTBN5, ENSG00000279005, SIRT2, TADA2B, VNN3P, LINC02984, SLC49A4, MTX1, RPS19, GANAB, JADE2, MPHOSPH10, NUP160, SKIC8, SNHG10, BAK1, ENSG00000283339, THG1L, ENSG00000278041, BAG3, ARRDC3-AS1,
C12orf60, GALNT14, SH2D3C, ENSG00000225779, AC007384.1, RN7SL668P, SDHAP2, HIC1, AL162497.1, SLC4A2, RNASEL, ENSG00000246095, PRPS2, WDR89, PKD2L2, CLCN4, AC145285.2, ENSG00000178636, TSEN54, TXNRD3, AL161938.1, RIIAD1, HSPA6, ENSG00000214759, NAP1L3,
ZNF695, RNU7-88P, DNAH3, OTX2-AS1, GBX1, NSUN4, GPCPD1, ENSG00000258677, DAZAP2, SNHG4, AL162713.1, SPNS3, GPR153, CELF4, TRAJ35, NDUFA11, PEX11G, DYNLT1, PPM1D, NPHP3-ACAD11, MARS1, AC138932.5, RNU6-1238P, LEFTY2, KYAT3,
ENSG00000279660, ENSG00000271576, NOS3, SEC23B, LNX1-AS2, ENSG00000279259, TMEM254, SDHAF4, VPS16, RPS6KA2, ENSG00000263709, ENTPD3, RPLP0P12, EXD3, AC011495.3, SBK1, HAUS5, PRKCI, AC008764.7, CATIP, AC009522.1, RBMX, PRKCZ, ENSG00000234811, EEF1A2,
ENSG00000231916, ATP6V0A1, KIAA1671, RDH14, ENSG00000273812, HMGN1P12, ENSG00000203414, ENSG00000230585, ERLN, DYNLL2-DT, AC010883.1, POTEC, IDH2, ENSG00000213148, RPF1, TMEM243, BFSP2-AS1, POLK, SASH1, GLRX3, GNB2, AC008897.3, SPATA31G1, ENSG00000260000, HCCS-DT,
HAGLR, TBL1X, ZBTB33, ENSG00000279491, THAP6, ARFGAP2, AC079349.1, GPX4, COL4A6, JMJD8, NAALADL2, AL512598.1, ENSG00000272053, IKBKG, LOC122526780, WASL, H3P20, CFDP1, ENSG00000270612, HDAC10, VPS13C, ERC1, ENSG00000255872, LRFN5, TMEM208,
AC026691.1, AC004825.2, LOC646548, DHX15, LRRC45, RNU6-920P, RAC3, AHSA2P, IKBKB-DT, POLRMT, SH3D19, SERPINF1, APOLTP, B4GALT4, ENSG00000283533, HMG20B, SCNN1A, IFITM3, CTSD, PLEKHA5, ENSG00000275772, ATP1A1-AS1, AC008083.3, ENSG00000262879, ZNF775-AS1,
NSMCE1-DT, SLC38A10, CLIC5, HIVEP1, ZNF687-AS1, UCA1, ENSG00000231292, FMO4, GNE, MYZAP, UFL1, MBOAT7, CCDC61, ANKRD65, CMTM7, ENSG00000235237, CCDC70, PJA1, AC091564.2, NIBAN1, SYCP2, MIR5197, PPP1R9A, HSPA12B, HAR1B,
VPS39, ENSG00000279939, KIF2C, WDR87, SMC1B, AC011731.1, AF111169.2, CEP126, ACSS1, TRMT11, SPTA1, NMU, BKGD, MED10, GSPT1, RILPL2, JMJD4, ENSG00000235083, ENSG00000270850, BCL6B, ABCA10, LINC01366, CEP135, RUSC1, LHFPL6,
SMIM20, ENSG00000273340, UBR5, KDSR-DT, DANCR, DCTN6, ENSG00000237234, COQ10A, IFNG-AS1, CSRNP1, ZNF667-AS1, ENSG00000271749, PDE1B, RPAP3, MEGF6, ITGA9, ENSG00000260483, H2BC16P, S100A3, EPC2, SSR1, SLC25A43, PKN2, ENSG00000231711, ZNF516-AS1,
UBTF, AC022535.1, GAB3, NDUFB3, ENSG00000213060, LINC02014, PARD6G-AS1, EIF4G2, SPIRE1, ACER3, AC000123.1, RYR2, ERCC6L, PIDD1, ENSG00000238164, EPHB3, ZFYVE26, POP4, UTP15, ZNF551, TESK2, ENSG00000204685, ENSG00000250634, ENSG00000255830, SELENOM,
HYKK, PLEKHA2, AC016722.3, HLX, LIN28B, SSTR5, ENSG00000280020, SRPK3, U7, HRCT1, CEP57L1, BTF3, ENSG00000256566, TMEM240, SH2B1, AC100791.2, MYO1D, MTHFSD, ENSG00000255606, RAVER2, LIF-AS2, CLDND2, KMT5AP3, EPG5, ZGRF1,
AL136368.1, AP003068.1, DAPK1, NEDD1, MIR3926-2, LOXL3, AC005355.1, U47924.3, ENSG00000272663, DELE1, EGFR, VPS36, AL034550.1, DNAH6, RAP2C, C11orf52, ENSG00000259717, MGP, CD247, TVP23C-CDRT4, SERPINB8, AC104534.1, SDE2, CD300LG, SPI1,
PROX1, SHMT2, CCNL2, AC022146.2, ENSG00000225442, INO80B-WBP1, MTUS2, SYS1, DPEP1, SPATA17, RAD9B, ENSG00000273155, SEPTIN11, AKR7A2, STK33, SLC33A1, RFKP3, ITGB4, AC015802.5, UBASH3A, SLC4A8-AS1, ENSG00000279198, BLM, AC011455.1, HCG20,
POLR2D, RN7SL12P, UFSP2, BHLHE22-AS1, ZFP82, LINC00667, CTSV, RPL32P30, TRIM13, AC092667.1, NUTM1, TOMM20, AC008667.3, KRABD2, XRCC6, ENSG00000274245, UBB, KLHL12, AK8, RANBP2, ZNF641, GAU1, STAR, SMARCA5, BAALC,
IGF2-AS, PHF1, ZNF490, FAP, MSH5-SAPCD1, ARHGEF3, LOC124903670, WNT5B, LRP11-AS1, PRMT2IP, LST1, CEP83, KU-MEL-3, HEATR5B, FARSA, DPYD, TMEM65, MKS1, GPN1, TNK1, ATAD3A, MT-TL2, EGFLAM-AS2, SRSF3, VAMP5,
RN7SL328P, AL122008.1, CDC40, RN7SL672P, ABCF1, AHR, CHST7, ZMYND15, LINC02210, WTAPP1, ANO9, AP1G1, LINC01132, RPS14, BRWD3, ING5, ANKRD11-AS2, HDAC4, GINS3, ENSG00000249743, ALOX12, SNORA31, DNAL1, LOC105374780, ULBP3,
CCM2L, LINC02985, LINC00578, PLCH2, CHAMP1, MUC3A, ZDHHC21, AC022706.1, CUTALP, LRRC37A17P, AC099518.6, LAMB1, LVRN, INTS3, S100Z, ENSG00000230695, PSMD12, ENSG00000277269, SDC4, CXCR3, LINC02908, TEP1, ZNF501, ATP9B, TSPAN18,
PTPN7, TAF3, VMAC, BNIP1, CCDC134, ENSG00000245958, HIF3A, RRM2, USP11, ZNF628, MIR4799, MTCO3P2, AFG2A, MIR3148, HS1BP3-IT1, UPK2, MACF1, TRPV2, NVL, CBLL1-AS1, EDRF1, GLYR1, TGS1, EPB41L2, CPE,
ZNF418, C15orf62, ZNF594, ZNF697, CCER2, BCL2L15, ARSK, SUOX, FBXO38, CCNB1, AC006027.1, hsa-mir-423, ENSG00000280717, RNA5SP40, ATP6V1E1, IMPG1, KIFC3, IFT88, USP27X, RAB42, F13A1, CR1L, LINC01585, RPL27, PRKX,
PPIEL, RGMA, BCAN-AS2, GOLIM4, ENSG00000234567, COLGALT1, IFT70A, NDUFA13, ENSG00000269921, ENSG00000263934, TOR1AIP1, CYREN, ENSG00000234193, HMGCL, ETHE1, ANKRD33BP1, TSSK3, IFNGR2, C1S, HERC2P2, LOC100128655, ZNF300, AC090502.2, RBM15B, RPS17,
BRDT, RASSF3, MIR4673, ZMYND11, RHOT2, SEL1L2, MRPL22, OXLD1, CTTNBP2NL, AL022313.2, EEF1A1P23, COL5A1, UQCC6, ENSG00000259799, DAPP1, DNAJB8, CCDC86P2, NECTIN2, CPNE2, ENSG00000204860, NKTR, ENSG00000272969, LONP1, FGF2, PRCD,
ENSG00000281523, SIAH2, HSD17B3, TOR1B, SSRP1, BTK, LOC105374655, ALYREF, DCPS, ENSG00000277427, ENSG00000223768, RNU12, AC027279.2, ENSG00000248511, SRC, ANXA2R, CIC, ENSG00000254363, DUSP28, NCR3, WBP4, PLEKHG2, TMEM167B-DT, EIF2AK2, AC022726.2,
SBDSP1, RNU6-1106P, MIR1289-1, TUBB8P1, GBP4, C1orf53, AMIGO1, ACSS3, MIR7-3, AC010336.2, ENSG00000259316, ENSG00000236274, DYNLT5, CABYR, PIK3R3, PEX11B, PRDM6-AS1, RNU6-197P, ARHGAP29, PITX1-AS1, DCUN1D4, ZFAND2B, ZNF341-AS1, ACRBP, ENSG00000279684,
FANCE, ENSG00000255432, ENSG00000251396, SCGB1D2, PRODHLP, BMPR1A, LINC01567, SENP3, ENSG00000267396, IBA57, ENSG00000265261, AGXT, SPATA2L, TMED7-TICAM2, KCNRG, ROPN1L, CLEC16A, DOC2B, ENSG00000257489, AC092143.2, HGS, DNAJA1, HOXB9, AMOTL1, CPNE7,
ENSG00000280054, ARHGEF10L, LOC124904631, UCK2, CHMP2B, PLP2, RAP1A, EFNB3, MIR591, AL121895.2, ENSG00000273299, NMNAT2, LRP12, BANP, DKFZP434A062, PHKA1, AC105935.1, PROSER3, PAFAH1B1, TTC23, CCDC181, ITLN1, HTT-AS, APEH, NOL9,
AC025280.1, VSIG10, SF1, SRR, HNRNPH1, APH1A, MT-TL1, DDN-AS1, LCMT1-AS1, AK2, LOC730668, ENSG00000233720, LINC02218, NUDT5, ENSG00000266955, MSRB1, CYP7A1, THSD1, GLRA3, MRPL23, FAM21EP, NOS1AP, AL035078.3, SLFN13, PPFIA4,
LINC01194, ARHGAP32, TSC2, PTCH2, ABL2, SELENOP, UHRF2, RNF181, AL354892.1, ZBED5-AS1, ENSG00000231294, LOC124900285, ENSG00000232725, ZFP3-DT, DNAJC27, AL139124.1, TIAL1, AP001372.1, HSPBP1, METTL25, PKMP3, POMZP3, MLPH, ENSG00000237301, RPL23AP82,
ACTBL2, LOC101927018, TRIM11, CYP2R1, HMCES, RNU6-1, ENSG00000176912, SLC25A18P1, SNORA26, AC013509.1, ENSG00000277466, ADPRM, MNX1-AS2, H3C6, AC108463.2, HMGA2-AS1, TRAIP, PGBD4, ADAM9, SLC39A9, AC016027.3, KCNK13, LOC124901582, MB, LOC101927687,
ENSG00000229388, UBE2Q2P1, UTP3, ENSG00000257802, GDA, ESF1, LINC00552, CNOT12, TTC7B, PTGES, ASAH2B, ZFPL1, BIRC2, HIPK4, THAP12, RIC1, Z97198.1, TMEM39A, ENSG00000265794, RPS20P28, UBA6-DT, TMEM63C, CACNB4, TRPC6P1, LETM2,
ARLN, PJA2, SLCO4A1, CYSRT1, PLEKHF2, ZNF606, OST4, ENSG00000251535, ENSG00000256681, TCAM1P, RNF145, ITGA11, LOC124904963, HCG15, ENSG00000268157, ENSG00000260851, ENSG00000273047, H2AC7, GCLC, RPL37P10, LOC101927702, PLEKHJ1, AC126696.1, CADM4, LOC124903667,
PLAC8, RIOX2, PITPNC1, CYP2U1, LINC00972, NARS2-AS1, DPH6, AC009102.2, AL078645.1, VPS37A, BLTP3B, ARF3, POFUT2, MRPL36, AC009542.1, ENSG00000244273, SRSF2, RPL21P18, ENSG00000224187, TMEM144, COL21A1, PGPEP1L, SLC66A1LP, PIK3CG, CISD2,
ZNF671, SLC22A5, ADCYAP1, AFAP1L2, RNA5SP21, KLHL17, MYO1F, DGKA, BTG2, DPP7, SLC6A9, DGKD, EBLN3P, CACNA2D3-AS1, TEX2, TMEM45A, ENSG00000269145, KRT36, PSMG3, ZSCAN21, NINJ2-AS1, COG7, MIR4648, PDZD11, SDCBP2,
BCS1L, AC012313.7, GET4, BRF1, FBXO8, ENSG00000250068, MIR25, ENSG00000279587, DYRK4, STN1, CCNT2, HM13-IT1, AREG, OR10T2, TRGJP1, RPS24, CCDC157, GON7, ZNF267, ENSG00000235689, LRRC49, TYMP, WDFY2, ENSG00000271991, ENSG00000227028,
ACP3, TMA16, SLC25A53, NELFA, LRIG2-DT, SEL1L3, ENSG00000281010, WDR37, CLTC, CYP1A1, DGCR6L, METTL25B, ARHGAP28, SFSWAP, MIR4795, FIRRE, CREG1, CIRBP, LRRC77P, DRG2, TRIM52, GLTP, ERAS, CBL, LINC02643,
ATF5, TMTC2, TEX10, CSK, MCMBP, SUCO, PALLD, DSCAM, AC007663.3, POLR2F, ENSG00000230428, AKAP8, ENSG00000225741, CUTA, LINC02482, WDR5B-DT, ENSG00000237637, LINC01607, KPNA4, ENSG00000262772, REL, AGK-DT, NUDT12, ENSG00000279777, AC007881.3,
MIR6871, MRPL15, SCAND3-AS1, IZUMO4, CD27, RNF121, RPH3A, ILRUN-AS1, PITRM1-AS1, SPATA32, SCGB3A1, CRYM, ENSG00000229766, ADAMTS7, RNU7-27P, AC010776.3, PGR, TK1, MOGAT3, STK4-DT, STXBP5-AS1, EPHA5-AS1, LOC105371046, CCNH, MTA3,
GLS, INTU, TRAPPC2B, SLC25A37, HLA-DRB5, CSRP1, ENSG00000270427, SLC39A2, AC018761.4, ENSG00000270708, FAM120A, POLR2I, ENSG00000270896, AP1S1, GTF2H2C, ZDHHC4, VAMP8, GOLM1, ZNF442, ENSG00000251285, LOC105371083, LINC02899, ATP2A1-AS1, IL10, MARCKS,
RAG2, ZNF503, POLR1H, ENPP2, USP38-DT, STAMBP, BMPR2, ENSG00000259580, ENSG00000275033, ENSG00000276958, ENSG00000261459, CNGA4, ENSG00000272710, MTX2, HIVEP2, GNAT1, APOL3, ENSG00000229582, BMP8A, TRIM14, ZNF141, ENSG00000278778, LINC01778, ENSG00000224647, NALF2,
FGF20, ALOX5AP, LHB, ARL4C, ENSG00000214826, ZNF200, ENSG00000280916, AC005920.4, PPFIBP2, RNU6-1237P, AC027088.2, ENSG00000255443, NHERF2, RPL18A, UPB1, REEP2, HACD4, ALKBH3-AS1, IQCN, CCDC149, ENSG00000275386, SHOC2, ENSG00000278382, GPR17, ENSG00000282728,
PSMA3-AS1, ENSG00000246334, PDE8A, ENSG00000236939, NUDT19P4, SYNC, MYOM3, CLIC4, ACD, PGC, MIR6499, RCC1, TVP23A, DDX11L2, RBP5, ENSG00000227775, ANKRD54, PNPLA2, BAZ1A-AS1, FBXO36, RASA3, CDCA7L, ENSG00000260274, SLC28A2-AS1, AC005229.4,
AC006504.7, MMRN2, HOXB3, MMP24, ENSG00000250325, C1QTNF1, ATP5F1D, MSI2, GTSE1-DT, PLCXD1, HRAS, UBE3B, ITSN1, ENSG00000227946, ENSG00000257520, AL136301.1, SRPRA, SCPEP1, ENSG00000235166, RNU6-821P, MIR1225, MICALL1, CD38, CCDC51, TSLIG3C,
CRTC3, ENSG00000244239, MIR22HG, GAPLINC, ENSG00000229291, NADK, ERMAP, RNU1-23P, RPL32P27, GALNT13, LUZP1, TXLNG, MIR4777, SNRNP25, ARID1A, ENSG00000279036, ENSG00000260657, TMEM138, CATSPER4, CDIP1, SNORD88A, TXN2, EXOC5, FEM1A, ZBTB42,
SNX10-AS1, WIZ, MASP1, SLC48A1, MTNAP1, RN7SKP4, ZBTB24, AL137024.1, KCNC2, GJC1, FAM204A, NOC2L, ELAC2, ETV4, HECTD4, ENSG00000223509, TACR1-AS1, BPHL, AL355482.1, CT70, HSD17B1, RENBP, MIR3660, POLL, ILF3,
PMPCB, PAN3, WIPF2, SERGEF, CDH11, LHX6, GIN1, ENSG00000234695, AP003469.3, AC074099.1, TSPO, MTCP1, ZNF790, C6orf89, RAP1GDS1, IFIT1, METAP1, HEBP2, CNN3, GRM7-AS3, GYS1, TRIM8, PRSS2, AC023115.1, PIK3C3,
YBX3, ENSG00000230216, PCCB, SKIDA1, ZER1, SLC12A9-AS1, TWF2, LOC124901990, FYB1, ARHGAP18, GTF2B, DST, HOPX, ENSG00000214533, MRPL11, SERTAD3-AS1, SYNDIG1, ALDH16A1, SFTPD, APBB1IP, ACTB, FNDC11, AL161772.1, ENSG00000226239, ENSG00000271474,
E2F6, LINC01494, FAM47E, SYNGR4, ADIPOR2, GVINP1, KCTD20, AC092941.2, COG2, AL355870.1, PKN1, ASF1B, ENSG00000237753, AC003986.2, ENSG00000249881, TBILA, AL450468.2, IL17RC, PSCA, ENSG00000236848, CDK9, RBPJL, ANKRD9, SRP9, SORT1,
RN7SL1, AC026787.1, NAGS, RNU6-1251P, RAB5IF, AL450003.1, MIR7845, PPP4R1, PPP1R35, FKBP8, GADD45A, ENSG00000220745, ABCC10, CNPY2, SACK1B, FBXO45, HNRNPA1P49, RPL29, PICART1, RN7SL531P, ADARB2, FUCA2, ENSG00000254633, ZNF799, AL512652.1,
SLC13A4, ENSG00000254481, CAP1P2, LOC124900370, ENSG00000272446, PPAN, MAG, MRPS16, ENSG00000213160, AK1, RBM22P13, NIT2, JTB-DT, LURAP1L-AS1, SEC22C, AC104961.1, PECAM1, CCR4, ZNF561-AS1, ENSG00000213172, GPR156, KLHL25P1, AL590714.1, YY1, CKB,
ATXN7, PEX19, CIB2, RNU4-41P, HDAC11, PTRHD1, FDPSP9, SCN7A, ENSG00000280211, OVOL1, ATXN1, PCNX1, HDHD2, KEL, VAPB, LINC02285, WNT2, POU3F3, HBEGF, ARHGEF33, PCDHGC3, LOC105370921, RNF20, ENSG00000267280, STAG1-DT,
ENSG00000272888, FAM149A, ZNF587B, COX10-DT, MRPS18B, CPLANE1, CLN8, SLCO5A1-AS1, ENSG00000254091, SPRTN, NPPA, ENSG00000251569, LOC107985535, LIMCH1, ZNF101, CYP4F11, AC079385.3, LINC01600, SNORD96B, AL031668.1, ENSG00000278922, ARAP1, CRADD, COA6-AS1, PNKP,
KLKB1, CNTNAP5-DT, GIMAP1-GIMAP5, PUSL1, EVI5L, QDPR, IDI1, GPI, SRRM4, ARL3, CEP85L, CFAP54, VDAC2, MTMR12, XRCC4, L3MBTL1, SIGLEC15, SNORD114-1, FGD5-AS1, TIMM44, FZD7, KCNF1, C6orf136, RNU6-323P, GALNTL6,
RNU6-140P, TRIM65, FGF8, NCF4, CEP83-DT, PTPRS, LRGUK, STARD3NL, UBE2Q1, AC022400.4, MNX1, MRPL3, MIR3187, ENSG00000258704, AC009495.3, TRIM46, HMGA2, ZNF618, ENSG00000228393, OXNAD1, PLA2G4C, SOWAHA, LINC02225, MPRIP, NRXN2,
WFDC2, GPATCH3, ENSG00000269307, ENSG00000198211, ZNF85, FBXL6, MIEF2, ENSG00000258924, IFI35, STAM, HCFC1-AS1, JUN, PIM3, LOC112268136, ZBED1, TMEM185A, PPP2R1A, PIAS2, ENSG00000281039, RGL3, UBAC2-AS1, UBN2, PCGF3, ENSG00000270316, B4GALT5,
NAA20, YIPF1, ZIK1, ENSG00000248903, CCNB2P1, LINC02742, AP000347.2, PPP6C, TXNDC11, BICD2, ZFAS1, ENSG00000227038, UBE2S, AC073314.1, TIPIN, FBXL19-AS1, LRCH4, ENSG00000226944, MIR4309, COQ10B, ZFP69, AC022613.2, AL365436.2, EXOC3, ENSG00000277563,
AL445645.1, ENSG00000277602, TAX1BP1-AS1, ENSG00000253234, ENSG00000242337, CATSPERZ, ALKBH7, LOC101928796, U2SURP-AS1, FYN, ENSG00000255507, AC084018.2, AL450468.1, SNX29, CCDC77, ENSG00000249307, TLN1, TEPSIN, AKT1, WDR24, LEKR1, ZNHIT1, HGSNAT, ZNF614, THBS2,
EEIG2, FGF10, SEMG1, METTL8, VIM, PRDX1, MED21, ENSG00000238021, EXOC3L1, MIR4659B, LFNG, RP2, ENSG00000267140, SRPX2, ENSG00000258404, AL132801.1, ENSG00000246203, AC068234.3, CFAP418, ZNF274, H2AJ, AC011450.1, ENSG00000268434, HAGH, PEX5,
NES, RNA5SP440, CRX, PDS5B, BET1L, AC026124.1, AC243571.2, MIR145, AC133552.5, ZNF860, CFAP410, NF2, ELL2, MIR3649, LPCAT1, DZIP1, AC026191.1, PCGF6, DIRC3, ENTPD1-AS1, APPL1, NCAM2, LDB1, ENSG00000255921, CACNA1D,
PMEL, ENSG00000197912, FAM111A-DT, ENSG00000228322, CCT5, TRPC6P5, PNO1, VDAC1, ANHX, PTPN13, ENSG00000280417, HNRNPUL1, PRDM8, GEMIN8, AC073050.1, TSPAN15, P4HA3-AS1, NRG4, DBNL, NME1, RANBP9, HAS1, WDHD1, RPL23AP21, VENTX,
PLXNB1, GALNT2, ENSG00000255663, LRRC37A5P, ZNF185, AC120498.9, STBD1, ELP3, ADISSP, NDUFB11, MIR3611, ZNF550, MPI, ENSG00000228437, AC022113.1, BANF1, EIF4A3, TBXT, COX4I1, C17orf113, CPT1A, ZFP42, CEBPG, CIRSR, KRABD5,
ENSG00000242097, SPAG7, SLC25A46, ENTREP1, SMIM14, TMEM184A, NOC3L, SLC2A4, PPP2R2A, NOTUM, LOC105372430, PIN4, SEPTIN7, SIGLECL1, CD8A, ABLIM2, LINC01266, ENSG00000225670, NUAK1, PLCD4, TXNDC9, ALPK1, XRCC1, MYMK, ENSG00000279122,
RFC4, PIEZO1, AC008641.1, STAT5B, EMBP1, ZNF585B, FABP5P3, PTGS1, NRXN1, PPP1CB, RIC3, AFG3L1P, TRBJ2-3, RPS7, ENSG00000259275, MIOS, DEGS1, ADGRE1, UBE2Q2P12, AL078612.1, ENSG00000267385, ENSG00000244561, TRIM68, EEF1AKMT2, NPRL3,
JPT1, IGLL1, IGHV1-46, LAMA5-AS1, PTGER2, UNKL-AS1, CHCHD10, LINC03140, PTPRB, FBXL8, HNRNPDL, KRT7-AS, ENSG00000181741, AC013762.1, ZNRF2, SSB, TNFSF18, NREP-AS1, MAP3K2, GRB14, DDX4, VTI1A, CMTM4, KMT2B, GNAI1,
LAX1, AC004839.2, PHLDB3, H2BC17, LIPC-AS1, ENSG00000214900, SP140L, BLVRB, ENSG00000228700, RIOK3, SIX5, GCH1, C5orf15, IRAK3, DHRS9, IZUMO1, ENSG00000224614, H2AC17, SLC61A1, OSBPL6, RAB17-DT, FAN1, LOC100131041, CCDC34, CDC42BPA,
ANKRD49, ENSG00000233246, AOX2P, ENSG00000230918, FLNB-AS1, AHNAK2, RN7SKP11, CFAP418-AS1, ENSG00000215110, HAUS5-DT, FRS3, RNU7-124P, DMRTB1, TARDBP, CDK5R2, COL6A5, RAB24, NFASC, ENSG00000226419, RRP1, RRS1-DT, C2orf72, FCRL6, TEAD1, ELOVL2,
POLB, NTRK2, ZBTB46, SCMH1, CDC42EP2, ENSG00000225422, ATP2B1-AS1, EIF2D, ENSG00000265008, GCA, PAWR, ENSG00000241146, DEK, TDRD5, GIPC2, MGRN1, ENSG00000228590, GFUS, ZNF33B, ZNF680, PPP1R12C, FOXD3-AS1, PELP1, PACSIN3, MIRLET7F1,
KCNC4-DT, IFT140, NOMO1, FKBPL, SEC22A, IMPA1, AP4S1, RAB23, PRKD2, STK4, SDCBP2-AS1, SCYL1, AC134772.1, APOL2, AC005625.1, SPON1, GPATCH2L, ENSG00000279393, AC084018.1, TRPS1, ANO3, VAC14, COQ7-DT, UAP1, DTNBP1,
SLC35D2, CALHM6, GATA3-AS1, ENSG00000234062, NPW, SRMS, SYT7, COMMD8, LINC01943, MAP2, PPAN-P2RY11, HAUS7, UQCC1, GALNTL5, CLDN4, CHCHD5, CRLS1, SND1-IT1, ENSG00000265342, DDX6, ZNF652-AS1, RCBTB2, DHX16, FOXB2, TRIM9,
ABCB9, PKIB, SHQ1, LOC389602, CFAP20DC, ZNF710, ENSG00000172746, MIR490, RPL36A, IFT46, ENSG00000254973, OVOL1-AS1, TTC21B, AC107884.2, REPS1, SPTAN1, HMGB3, ENSG00000282988, LOC101929538, AC134043.2, IPO9-AS1, THRA, ENSG00000200895, KIF21A, EFEMP2,
TMEM9B, LINC01871, BX284668.6, AC127496.6, DTYMK, LOC124903956, KIF20B, LINC02683, AC018442.2, NWD1, HELQ, ENSG00000244513, AMFR, GHRLOS, BMP4, MOB1B, FHAD1, ARMC6, ZNF675, NSG2, ENSG00000256206, BUD13, RIMKLB, WFDC1, TRIM56,
SPEF1, NRAV, LAMA4, MIR6752, CIBAR1, ENSG00000227492, AL355816.2, CEP95, GALNS, ARB2A, ENSG00000256637, AP003068.3, LOC124900521, TAF7, OLMALINC, RNU5E-1, ENSG00000240875, CDH3-AS1, TAFA4, AL669970.2, RIC8B, SNORD84, ZNF567, ZEB1-AS1, FRMD3,
AC103952.1, WBP1, MCF2L, GTPBP2, ITGA4, AC107375.1, C2orf42, YME1L1, LINC02168, MRPS33, DOCK7-DT, MTSS2, EP400, ZFAND2A, NTRK3, ENSG00000227540, FGD2, B4GALT3, SSNA1, SEMA4D, FOCAD, PPP3CB-AS1, MYO16, ENSG00000263620, LOC124903852,
MRPL58, ZNRD2, FDX1, SYNGR3, ZSCAN12, FSTL5, ENSG00000271192, ENSG00000271714, LOC105370792, ENSG00000227589, LYPLA1, IGLV7-43, TTC16, ENSG00000254348, APC2, LAD1, GPR137C, UBIAD1, RPN2, OOEP, ENSG00000279362, RAPGEFL1, ZRANB3, ENSG00000254732, ANAPC11,
VWA1, FGFR1OP2, TRA2A, MAGT1, MCM8, ENSG00000239944, NTNG2, MIR4493, HNF1B, ENSG00000228274, TCTN3, BEND4, TSPAN17, MSL3P1, SLC26A7, NELFB, ENSG00000227722, SERTAD2, MIR153-1, KLRG2, SURF1, ENSG00000277496, FBXO34-AS1, MIR4492, SPG11,
CRACD, ENSG00000252139, RBM48, RN7SKP235, PPP1R9B, IRF1, CATSPER1, ZNF485, C2, ARHGAP19, ENSG00000267530, ME3, SERPINA11, AC099552.3, SNORA80B, NOL4L, C2CD4A, COX20, UQCR10, IFI44L, C11orf98, UFM1, TMSB10, ENSG00000215486, IHO1,
AC018926.2, ASPHD1, AHCTF1, NUGGC, MIR4672, ZNF114, SCAMP5, RPP25, IFITM2, LEMD3, AC073263.1, RNF217, LYL1, FLJ33534, ENSG00000277757, GDI1, ENSG00000223398, ENSG00000213018, NEK10, PHLPP2, AL391335.1, GLRX, CACNG8, SLC6A11, AL157813.1,
PRUNE1, LINC00602, BCAS2, SRRT, AC044802.2, ENSG00000163156, CLDN6, PSMC5, ZNF107, ADGRF3, EFS, USP35, GBX2, ENSG00000278324, KRT8P5, RFESD, MESP2, AGO3, PBXIP1, TMX3, LYPLAL1-DT, ZNF761, TSC22D3, SHCBP1, LINC01278,
LINC02751, AC002128.2, LRP3, TMEM176A, RNA5SP234, ENSG00000255104, JMJD4P1, RBM24, MYLK4, POLR3A, IGKV2D-30, HOXA-AS3, SRBD1, TFDP1, SAV1, LINC00460, ZNF48, QPCT, ANKUB1, ENSG00000217094, HYOU1, AL049780.2, LINC02418, NFX1, LINC02569

Factor: TCF12 (transcription factor 12)
